Organism: Danio rerio
Source: FishEnrichr library Phenotype GeneRIF
Set type: genes linked to the term through PubMed papers that mention both

Genes (13):
rxfp3.2b isl1a lhx5 arxa pax6a pcdh17 wnt3 klf7a klf6a pcdh19 tcf7l2 shha cdh6

Gene set: thalamus development
